# cd2ap

Organism: Homo sapiens
Source: Harmonizome dataset GeneRIF Biological Term Annotations
Set type: biological term
Association: gene-biological term associations from literature-supported statements describing functions of genes
Measurement: association by literature curation

CD2-associated protein. This gene encodes a scaffolding molecule that regulates the actin cytoskeleton. The protein directly interacts with filamentous actin and a variety of cell membrane proteins through multiple actin binding sites, SH3 domains, and a proline-rich region containing binding sites for SH3 domains. The cytoplasmic protein localizes to membrane ruffles, lipid rafts, and the leading edges of cells. It is implicated in dynamic actin remodeling and membrane trafficking that occurs during receptor endocytosis and cytokinesis. Haploinsufficiency of this gene is implicated in susceptibility to glomerular disease. [provided by RefSeq, Jul 2008] (NCBI Entrez Gene Database, 23607)

Genes (27):
CEP55, AKT1, FCER1G, MS4A6E, ROCK1, TSG101, CREB1, CTTN, E2F1, CD33, ACTN4, CD2AP, SH3KBP1, NPHS1, ACTR3, IQGAP1, SYNPO, PDCD6IP, RAC1, LMX1B, MS4A4A, SP1, ACTR2, PODXL, EPHA1,
SP3, NPHS2
